# response to prolactin

Organism: Homo sapiens
Source: Gene Ontology annotations
Aspect: biological process
Evidence codes: IEA electronic annotation

Any process that results in a change in state or activity of a cell or an organism (in terms of movement, secretion, enzyme production, gene expression, etc.) as a result of a prolactin stimulus. The anterior pituitary hormone prolactin has a number of roles including being essential for lactation.

Genes annotated directly (2):
- GNRH1 (gonadotropin releasing hormone 1): involved in, IEA
- EEF2K (eukaryotic elongation factor 2 kinase): involved in, IEA

Further genes annotated to more specific terms (1):
FOS

Identifier: GO:1990637
Parent terms: is a response to peptide hormone
Child terms with annotated genes: cellular response to prolactin (1)
